# NB5-2 lineage neuron

Organism: Drosophila melanogaster
Source: FlyBase phenotype annotations (phenotypic class, or the anatomical structure affected)

Any neuron that develops from neuroblast NB5-2 at any stage of life.

Genes whose perturbation gives this phenotype (1):
- Fer3 (48 related 3): Fer3<FRT.stop.2A-lexA> (embryonic stage) PMID:41122815

Identifier: FBbt:00048938
Synonyms: lineage 6 neuron; NB5-2 lineage neuron
Parent terms: is a ectodermal derivative; is a CNS neuron
